microRNA set: response to nitrogen compound
Species: Homo sapiens
Database: miEAA, miRPathDB GO Biological process mature

microRNAs (65):
- hsa-let-7a-5p
- hsa-let-7c-5p
- hsa-miR-1-3p
- hsa-miR-106a-5p
- hsa-miR-1181
- hsa-miR-125a-5p
- hsa-miR-125b-5p
- hsa-miR-126-3p
- hsa-miR-127-3p
- hsa-miR-133a-3p
- hsa-miR-133b
- hsa-miR-135a-5p
- hsa-miR-138-5p
- hsa-miR-140-5p
- hsa-miR-143-3p
- hsa-miR-145-5p
- hsa-miR-146a-5p
- hsa-miR-148a-3p
- hsa-miR-155-3p
- hsa-miR-155-5p
- hsa-miR-181a-5p
- hsa-miR-182-5p
- hsa-miR-184
- hsa-miR-185-5p
- hsa-miR-196a-5p
- hsa-miR-196b-5p
- hsa-miR-199a-5p
- hsa-miR-200a-3p
- hsa-miR-200b-3p
- hsa-miR-200c-3p
- hsa-miR-203a-3p
- hsa-miR-205-5p
- hsa-miR-206
- hsa-miR-21-5p
- hsa-miR-214-3p
- hsa-miR-218-5p
- hsa-miR-22-3p
- hsa-miR-221-3p
- hsa-miR-222-3p
- hsa-miR-223-3p
- hsa-miR-23a-3p
- hsa-miR-23b-3p
- hsa-miR-25-3p
- hsa-miR-26a-5p
- hsa-miR-27a-3p
- hsa-miR-298
- hsa-miR-29a-3p
- hsa-miR-29b-3p
- hsa-miR-29c-3p
- hsa-miR-30a-5p
- hsa-miR-339-3p
- hsa-miR-33a-5p
- hsa-miR-33b-5p
- hsa-miR-34a-5p
- hsa-miR-369-5p
- hsa-miR-429
- hsa-miR-448
- hsa-miR-451a
- hsa-miR-5003-5p
- hsa-miR-663a
- hsa-miR-9-3p
- hsa-miR-9-5p
- hsa-miR-92a-1-5p
- hsa-miR-92a-3p
- hsa-miR-96-5p
